Organism: Homo sapiens
Source: DisGeNET, all sources
Class: Finding

Score 0.1 to 0.3 (18):
- ACTA1 (actin alpha 1, skeletal muscle)
- MT-ATP6 (mitochondrially encoded ATP synthase 6)
- MT-ND1 (mitochondrially encoded NADH dehydrogenase 1)
- MT-ND2 (mitochondrially encoded NADH dehydrogenase 2)
- MT-ND3 (mitochondrially encoded NADH dehydrogenase 3)
- MT-ND4 (mitochondrially encoded NADH dehydrogenase 4)
- MT-ND5 (mitochondrially encoded NADH dehydrogenase 5)
- MT-ND6 (mitochondrially encoded NADH dehydrogenase 6)
- MT-TK (mitochondrially encoded tRNA lysine)
- MT-TL1 (mitochondrially encoded tRNA leucine 1 (UUA/G))
- MT-TV (mitochondrially encoded tRNA valine)
- MT-TW (mitochondrially encoded tRNA tryptophan)
- NDUFB8 (NADH:ubiquinone oxidoreductase subunit B8)
- NDUFS2 (NADH:ubiquinone oxidoreductase core subunit S2)
- SURF1 (SURF1 cytochrome c oxidase assembly factor)
- SCO2 (synthesis of cytochrome C oxidase 2)
- NDUFAF3 (NADH:ubiquinone oxidoreductase complex assembly factor 3)
- SELENON (selenoprotein N)

Disease: Cardiac conduction abnormality
UMLS: C1842820
